Organism: Macaca mulatta
Source: Gene Ontology annotations
Aspect: biological process
Evidence codes: IBA biological aspect of ancestor; IEA electronic annotation

Genes annotated directly (2):
- NCEH1 (neutral cholesterol ester hydrolase 1): involved in, IEA
- AGMO (alkylglycerol monooxygenase): involved in, IBA; IEA

Further genes annotated to more specific terms (11):
GNPAT, PLA2G4A, FAR1, PLA2G7, PEX7, UBE2V1, AGPS, CHPT1, LOC718510, LOC717517, LPCAT2

GO term: ether lipid metabolic process
The chemical reactions and pathways involving ether lipids, lipids that contain (normally) one lipid alcohol in ether linkage to one of the carbon atoms (normally C-1) of glycerol.
Identifier: GO:0046485
Synonyms: ether lipid metabolism
Parent terms: is a lipid metabolic process
Child terms with annotated genes: ether lipid biosynthetic process (9); platelet activating factor metabolic process (6)
